microRNA set: WP400 p38 MAPK Signaling Pathway
Species: Homo sapiens
Database: miEAA, miRWalk Pathways mature

microRNAs (103):
hsa-let-7a-5p, hsa-let-7b-5p, hsa-let-7c, hsa-let-7c-5p, hsa-let-7d-5p, hsa-let-7f-5p, hsa-let-7g-5p, hsa-miR-1-3p, hsa-miR-100-5p, hsa-miR-101-3p, hsa-miR-103a-3p, hsa-miR-106b-5p, hsa-miR-10a-5p, hsa-miR-122-5p, hsa-miR-1226-5p, hsa-miR-1229-3p, hsa-miR-124-3p, hsa-miR-125a-5p, hsa-miR-125b-5p, hsa-miR-128-3p, hsa-miR-135a-5p, hsa-miR-137-3p, hsa-miR-140-5p, hsa-miR-141-3p, hsa-miR-142-3p,
hsa-miR-143-3p, hsa-miR-145-5p, hsa-miR-146a-5p, hsa-miR-146b-5p, hsa-miR-148a-3p, hsa-miR-155-5p, hsa-miR-15a-5p, hsa-miR-15b-5p, hsa-miR-16-5p, hsa-miR-17-5p, hsa-miR-181a-5p, hsa-miR-181d-5p, hsa-miR-182-5p, hsa-miR-185-5p, hsa-miR-186-5p, hsa-miR-192-5p, hsa-miR-193b-3p, hsa-miR-194-5p, hsa-miR-195-5p, hsa-miR-197-3p, hsa-miR-19a-3p, hsa-miR-19b-3p, hsa-miR-200a-3p, hsa-miR-200b-3p, hsa-miR-200c-3p,
hsa-miR-203a-3p, hsa-miR-204-5p, hsa-miR-20a-5p, hsa-miR-21-5p, hsa-miR-216a-5p, hsa-miR-22-3p, hsa-miR-222-3p, hsa-miR-224-5p, hsa-miR-24-3p, hsa-miR-25-3p, hsa-miR-26a-5p, hsa-miR-26b-5p, hsa-miR-27a-3p, hsa-miR-29a-3p, hsa-miR-29b-3p, hsa-miR-29c-3p, hsa-miR-30a-5p, hsa-miR-30b-5p, hsa-miR-30c-5p, hsa-miR-320a-3p, hsa-miR-320b, hsa-miR-324-5p, hsa-miR-330-3p, hsa-miR-335-5p, hsa-miR-339-5p,
hsa-miR-34a-5p, hsa-miR-34b-3p, hsa-miR-34b-5p, hsa-miR-34c-5p, hsa-miR-374b-5p, hsa-miR-375-3p, hsa-miR-378a-3p, hsa-miR-423-3p, hsa-miR-423-5p, hsa-miR-425-5p, hsa-miR-429, hsa-miR-433-3p, hsa-miR-449c-5p, hsa-miR-451a, hsa-miR-484, hsa-miR-608, hsa-miR-615-3p, hsa-miR-652-3p, hsa-miR-7-5p, hsa-miR-744-5p, hsa-miR-769-3p, hsa-miR-877-5p, hsa-miR-92b-3p, hsa-miR-93-3p, hsa-miR-93-5p,
hsa-miR-96-5p, hsa-miR-98-5p, hsa-miR-99a-5p
